GO term: peptidyl-lysine 5-dioxygenase activity
Species: Macaca mulatta
Database: Gene Ontology annotations
Description: Catalysis of the reaction: L-lysyl-[protein] + 2-oxoglutarate + O2 = (5S)-5-hydroxy-L-lysyl-[protein] + succinate + CO2.
Identifier: GO:0070815
Synonyms: peptide-lysine 5-dioxygenase activity; protein lysine hydroxylase activity
Parent terms: is a 2-oxoglutarate-dependent dioxygenase activity; is a catalytic activity, acting on a protein
Aspect: molecular function
Evidence codes: IEA electronic annotation

Genes annotated directly (1):
- JMJD6 (jumonji domain containing 6, arginine demethylase and lysine hydroxylase): enables, IEA
